Organism: Homo sapiens
Source: Rat Genome Database disease ontology annotations
Evidence codes: EXP inferred from experiment; IAGP association of genotype and phenotype

Genes annotated directly (1):
- TUBB1 (tubulin beta 1 class VI): EXP from CTD; IAGP from ClinVar; IAGP from OMIM; 4 more

Disease: autosomal dominant isolated macrothrombocytopenia 1
A thrombocytopenia that is characterized by macrothrombocytopenia with normal platelet aggregation and has material basis in autosomal dominant inheritance of mutation in the tubulin beta-1 (TUBB1) gene on chromosome 20q13.3.
Identifier: DOID:0090102
Synonyms: autosomal dominant macrothrombocytopenia TUBB1-related; MACTHC1; TUBB1-RELATED CONDITION
Parent terms: is a autosomal dominant disease; is a Isolated Macrothrombocytopenia
